gamma-tubulin complex
Mus musculus, Gene Ontology annotations

A multiprotein complex composed of gamma-tubulin and other non-tubulin proteins. Gamma-tubulin complexes are localized to microtubule organizing centers, and play an important role in the nucleation of microtubules. The number and complexity of non-tubulin proteins associated with these complexes varies between species.

Identifier: GO:0000930
Parent terms: is a protein-containing complex; part of microtubule organizing center
Child terms with annotated genes: gamma-tubulin ring complex (9)
Aspect: cellular component
Evidence codes: IBA biological aspect of ancestor; IDA direct assay; IEA electronic annotation; ISO sequence orthology

Genes annotated directly (6):
- Mark4 (MAP/microtubule affinity regulating kinase 4): part of, IEA; ISO
- Tubg2 (tubulin, gamma 2): part of, IEA
- Topors (topoisomerase I binding, arginine/serine-rich): part of, IEA; ISO
- Bloc1s2 (biogenesis of lysosomal organelles complex-1, subunit 2): part of, IBA; IEA; ISO
- Tubg1 (tubulin, gamma 1): part of, IEA; ISO
- Pde4b (phosphodiesterase 4B, cAMP specific): part of, IDA PMID:18983980

Genes annotated directly: part of, IBA (5):
Tubgcp2, Tubgcp3, Tubgcp4, Tubgcp5, Tubgcp6

Further genes annotated to more specific terms (5):
Mzt2 Cdk5rap2 Nme7 Mzt1 Nedd1
